Organism: Mus musculus
Source: miEAA, miRBase Seed family mature

microRNAs (2):
mmu-miR-6358, mmu-miR-6376

microRNA set: AGUGUGG
